C10orf71 (Homo sapiens): relations recorded in curated interaction databases

C10orf71 interacts with DCAF7 (IntAct/BioGRID) [PMID 28514442, 33961781]; DYRK1A (IntAct/BioGRID) [PMID 28514442, 33961781]; DYRK1B (IntAct/BioGRID) [PMID 28514442, 33961781]; FGF1 (BioGRID) [PMID 33961781]; FNTA (IntAct/BioGRID) [PMID 28514442, 33961781]; FNTB (IntAct/BioGRID) [PMID 28514442, 33961781]; PCNA (IntAct) [PMID 26030842]; TRIM24 (BioGRID) [PMID 31753913].